# long-chain fatty acid transport

Organism: Homo sapiens
Source: Harmonizome dataset GO Biological Process Annotations 2025
Set type: biological process
Association: gene-biological process associations from curated gene annotations
Measurement: association by literature curation

The directed movement of long-chain fatty acids into, out of or within a cell, or between cells, by means of some agent such as a transporter or pore. A long-chain fatty acid is a fatty acid with a chain length between C13 and C22. (Gene Ontology, GO_0015909)

Genes (25):
FABP3, ACSL1, ABCD3, SPX, SLC27A6, SLC27A4, ABCD4, SLC27A2, CPT2, APOE, RPS6KB1, MFSD2A, PPARG, ABCD1, CD36, CPT1A, CPT1B, FABP4, SLC25A20, FABP9, FABP5, SLC27A5, ABCD2, SLC27A1, ACSL3

Link: http://amigo.geneontology.org/amigo/term/GO:0015909
